# CSRNP1 (cysteine and serine rich nuclear protein 1)

Organism: Homo sapiens
Source: ChEA3 tissue library, all tissues
Content: genes co-expressed with the factor in samples of this tissue

Co-expressed genes (300):
FOSL2, MCL1, JUNB, ZFP36, PER1, PPP1R15A, ZC3H12A, NFKBIZ, FOSB, KDM6B, STX11, RELT, JUND, TNFAIP3, GADD45B, BTG2, NLRP3, BCL3, SOCS3, MEF2D, KLF6, KLF4, ITPRIP, PIM3, TREM1,
NFKBIA, TRIB1, TAMALIN, ARID5A, PELI1, OSM, PFKFB3, ATF3, FBRS, TICAM1, MAPKAPK2, ELF4, PLK3, FMNL1, PNRC1, IL10RA, NFKB2, RELB, PTGS2, ELL, SBNO2, AP5B1, RNF19B, NOD2, MYO9B,
BTG1, PIK3R5, RP1-229K20.5, PTGER4, KLF13, CYTH1, DUSP2, CH507-42P11.8, KLF2, CXCL8, RIN3, RASSF5, MYO1G, MAP3K8, ETS2, NR4A1, C5AR1, PPTC7, LAPTM5, HBEGF, HCAR2, MYADM, TNFRSF1B, UBALD2, KDM2A,
NFKB1, HELZ2, GPR132, LCP2, EHD1, PARVG, LILRB2, NFIL3, ARHGAP4, IRF1, PTPRE, JOSD1, TNIP1, TLE3, TGFB1, TRAF1, PLAUR, ICAM1, EGR3, GRK2, PRMT2IP, SF1, DUSP5, THEMIS2, ATG2A,
CRTC2, GMIP, DOCK2, PDE4B, IER5, TTC7A, OTUD1, TAGAP, PLCB2, SUSD6, LRCH4, ARHGAP45, STAT5A, NRROS, AHR, MAFK, SMCR8, RARA, ATXN1L, NBEAL2, C17orf107, EGR2, IER3, MAN2B1, ADGRE2,
BHLHE40, TNFAIP2, RGCC, ARHGEF1, TOM1, GNA15, SUN2, ADGRE5, ELF1, LYN, EML3, MYLIP, CEBPB, GRAMD1A, TYK2, NLRC5, ARAP1, NINJ1, RAPGEF1, NR4A3, EHBP1L1, TNF, PLEK, GAB2, JUN,
SMAD7, REXO1, GNA13, MGAT1, NFKBIE, FURIN, SIPA1, CORO7, TRIM25, ARRB2, TMEM127, DHX58, MAP2K3, ADAM8, NAMPT, TCIRG1, SOCS1, TREML4, SERTAD2, PTPN6, DENND5A, CCDC88B, TRAPPC10, MAP3K3, PPP1R15B,
SMAP2, LGALS9, CD83, HCAR3, BCL6, TLR4, STAT6, TLR2, EMILIN2, SH3TC1, ITGAX, OGFR, RALGDS, CH507-9B2.1, IL4R, PLEKHM2, LILRB3, CEBPD, KCNQ1, PARP10, ADCY7, ANAPC2, PTPN1, IRAK3, STXBP2,
BACH1, TIPARP, ADORA2A, FOS, CCRL2, HECA, IER2, ARHGEF2, RASGRP2, RUNX3, PML, STAT3, G0S2, WAS, TMC8, PRKCD, AKAP17A, CSGALNACT2, STK40, UNC13D, CLASRP, SPI1, IRAK2, CXCR4, RP11-488L18.4,
PTK2B, GPSM3, IRS2, AOAH, PPP1R18, SAMSN1, ARRDC2, MAFG, CIC, TSC22D3, CD4, AMPD3, TRABD, RHOG, KHNYN, OSCAR, NCKAP1L, UBA7, AMPD2, LIPN, STAT5B, VASP, TAP1, TPT1, DENND3,
MYO15B, HCK, GPCPD1, HCLS1, RASAL3, SRGN, SYNE3, DUSP1, CYTH4, SLC43A2, ACSL1, MIDN, ARHGAP30, FCGR2C, MYD88, SLC9A8, SH3BP1, TNFRSF14, DENND4B, IL1RN, FGR, PILRA, DNM2, METRNL, PLEKHO2,
GPR84, MX2, TREML3P, IL1B, FUT4, ITPKC, CFP, KLF9, SLC12A6, SH2B3, OASL, MMP19, CYTIP, PLEKHM1, IRF5, VSIR, ARHGAP27, IRF7, NOP53, GAK, GTPBP1, CD300E, APOBR, LCP1, NR4A2
